# mmu-miR-872-5p

Organism: Mus musculus
Source: RegNetwork

Targets (149):
Lrrn3, Ado, Acadl, Rbm14, Tmed10, Ccdc68, Zbtb21, Foxg1, Spry2, Rprm, Nfatc3, Syt11, Ctsk, Hars2, Lrrtm2, Rasl12, Picalm, Cct8l1, Crebzf, Rad23b, Trpc7, Cacna1g, Vcp, Trim8, Atp13a5,
Atp6v1g2, Uhmk1, Mia2, Srp9, Vcam1, Gtf3c1, Rfx3, Slc9a5, Ptprc, Rufy2, Plet1, Grm3, Zfp263, Rab3c, Msra, Pde10a, Atxn7, Thoc2, Tmc5, Snai2, Pnpla6, Zic1, Arvcf, Nrp1, Uck2,
Xpot, Itsn1, Zmym4, Hcrtr2, Lztfl1, Ahi1, C330018D20Rik, Pcdh15, Faim, Cbx4, Boc, Mlf2, Epha5, Yes1, Dema1, Cbln2, Igf1, Nell2, Rrp8, Ankra2, Aurka, Kng2, Nanos1, Hspb6, Adgrb3,
Tmem35a, Myt1l, Srsf9, Sv2b, Lyset, Nfat5, Trpm3, Cebpa, Clec2m, Trip10, Zmat3, Cul5, Accsl, Ott, Nags, Txk, Ppp1r8, Stam, Ccdc80, Pi4k2b, Sltm, Wt1, Zfp526, Slc4a4, Ggt5,
Chd4, Slfn1, Enpep, Bfsp1, Phf3, Tmprss11f, Rab40b, Crym, Fnta, Ctsf, Slc16a13, 2410022M11Rik, Srsf2, Ccdc160, Papola, BC031181, Taf9, Frmd4a, Plch2, Olfm1, Ndufs4, Mapkapk3, Adam11, Cfap157, Pla2g3,
Stfa3, Snw1, Med8, Cltc, Gpm6a, Riox2, Notch4, Map4, Sp3, Apbb2, Svbp, Mcm6, Gstk1, Gm10488, Clvs2, Tesmin, Bptf, Yae1d1, Mex3c, Fmnl2, AW554918, Xiap, Kdelr1, Asap1
